Organism: Homo sapiens
Source: ChEA3, GTEx co-expression library
Content: the 300 genes whose expression follows the factor's most closely across GTEx samples

Co-expressed genes (300):
ZNF45, ZNF669, ZNF699, ZNF224, ZNF557, SMCR8, ALG11, EXO5, SLC7A6OS, ZNF597, ZNF773, KTI12, ZNF805, ZNF619, GTF2H2C, ZNF225, SERPINE3, KBTBD4, TIRAP, ZNF79, MED1, ZNF845, CHAMP1, UTP23, ZBTB6,
ZNF134, RAMAC, SMG8, ZBTB24, GNL3L, ALG10B, CENPBD1P, TGS1, SPTY2D1, MTFMT, ZNF322, ZNF490, BCDIN3D, DBR1, PIGBOS1, CLP1, RECQL, FASTKD3, ZNF84, NME6, ZNF264, ZNF530, ZNF383, ZNF221, PRPF18,
MGAT2, ASB7, ALG10, ZNF611, ZNF670-ZNF695, TNPO3, ZNF701, POLR1F, ZNF26, HPS6, PGBD4, BLOC1S4, HMGN4, ZNF180, RNASEH1, METTL18, INTS12, TAF2, ZNF852, VPS26C, SLFN12, SLC30A6, ENTPD1-AS1, ZSCAN20, MED6,
NAA60, ZNF222, ABRAXAS2, XRN2, WASHC2C, ZNF674, CWC22, RAB3GAP2, LCMT2, ZCCHC4, RIOK2, TMPPE, POMK, SRSF10, TRMT61B, NANP, GABPB1, TIGAR, NUP37, HAUS2, ALKBH1, ZBTB2, ZNF81, DDX6, ING3,
KRR1, ZNF417, ZNF813, NSMAF, NPAT, VRK2, LNPEP, ZNF230, STAG1, ZNF625, POP1, TYW2, SAAL1, SMG1P6, CCDC71, TRIM56, NIPA2, CCNJ, DUSP12, TRIM34, ZNF526, ZNF234, ZNF283, QNG1, LLPH,
METTL25, TOR1A, RPUSD2, BLOC1S5, GLUD1P3, CCDC32, DCLRE1B, POLR2B, CSTF1, KLLN, UTP14A, GTF2H2, TANK, TIPRL, FBXO38, MRM2, UBL7-DT, M6PR, YTHDF3, MTX3, MCMBP, RBM27, MTERF1, ZNF850, UTP15,
ZNF416, PSMD5, PRIMPOL, TTC9C, PUS10, MYNN, MED18, NUBP1, ZNF778, FADD, TMEM185B, TTF1, CCZ1B, LINC00630, YME1L1, SMNDC1, ANAPC1, FRG1, ZSWIM3, PIGB, SCAF11, APOOL, ZSWIM1, ZNF93, BECN1,
THAP1, SLX4IP, PYROXD1, MAD2L1BP, ZIK1, NKAP, YARS2, ZSCAN21, ZCCHC7, ZNF287, SRFBP1, NIN, USP10, SMG1P5, ZNF324B, ISY1, GTF2E1, CHUK, RIC1, CXorf38, ZNF799, LSM12, MTDH, DDX18, ZNF284,
ABHD13, ATF1, PAXIP1-AS2, UBE4A, PGGT1B, SNAP23, FCF1, KCTD18, ZBTB11-AS1, MBTPS2, SCYL3, ZNF480, MFAP1, ZNF765, KIN, WASHC5, ZNF654, LYSMD3, SEC23IP, NUP153, ZNF317, CDC23, ABT1, CDC73, SMU1,
CDC26, BNIP2, C8orf76, NRDE2, ICE1, TMEM186, SIKE1, TBK1, POLH, PALB2, ERCC8, TTI2, TGFBRAP1, UTP3, C15orf40, WDR89, BORA, MASTL, ZSCAN16, MRPL44, MR1, TRMT6, RNF111, LSM6, ZNF77,
WDCP, GET4, ALKBH8, MAGOH, MRE11, CDC40, TEFM, FBXO22, GATC, ZNF14, AP4E1, SNRNP40, ASTE1, PRMT5, VIRMA, TRAPPC11, ZNF136, RPAP3, QTRT2, DDX28, ZNF529-AS1, GMEB1, TYW5, NOL11, ZNF235,
HAUS1, TMEM219, UFSP1, ZNF17, FAAP24, RBBP5, ZNF256, ZNF407, SNIP1, TRPM7, ZNF484, MSH3, LACTB, SLC35E2A, DDX59, AIRIM, MOB1A, A1BG-AS1, SNRPB2, TRNAU1AP, SEC14L1P1, TRMT10C, DCLRE1C, NCOA3, FANCB

Transcription factor: ZNF155 (zinc finger protein 155)
